Organism: Homo sapiens
Source: DisGeNET, all sources
Class: Congenital Abnormality

Score 0.1 to 0.3 (140):
HOXA11, HOXC10, HOXD10, HOXD11, FBN1, SMS, FKBP14, PIEZO2, STAC3, ACP5, ACTA1, ACTB, AKT1, ATP6V1E1, ATRX, BRAF, CBS, CHAT, CLIC2, COL2A1, COL12A1, COL13A1, DNA2, DNMT3A, SLC26A2,
MEGF8, EGR2, ELN, ERCC1, ERCC2, ERCC6, EXTL3, FBN2, FKTN, FLNA, FUT8, H1-4, HRAS, HSPG2, ITGA7, KCNA1, KRAS, LAMA2, LMNA, LRP5, MAPT, MECP2, MMP2, MPZ, MYH3,
MYL2, MYO9A, NDUFS3, TONSL, NONO, NOTCH2, NRAS, PEX7, PMM2, PMP22, MAP2K1, PTCH1, PTPN11, ALDH18A1, RPS6KA3, RYR1, SLC1A2, SLC18A3, SLC25A1, SNAP25, SON, SOX9, SURF1, VAMP1, TPM2,
TPM3, AIMP2, NAA10, IKBKG, PTCH2, CCN6, PAPSS2, CTDP1, HACD1, CRLF1, AIMP1, COG1, RECQL4, CHST3, TELO2, ZMPSTE24, TUBB3, TUBB4A, POMT1, FARS2, DLL3, CLP1, POLR3A, PNKP, B4GALT7,
RAB3GAP1, RAB18, SPART, ATP6V0A2, DSTYK, SETBP1, TCTN3, NSDHL, MLXIPL, SUFU, RAB23, MAP3K20, GDAP1, BCOR, RBM28, TMEM165, WDR45B, JPH1, NUP107, SELENON, PRX, TRPV4, SLC5A7, FKBP10, GZF1,
MRPS34, FKRP, TTI2, SBF2, SLC10A7, ATAD1, PPP1R15B, GORAB, B3GALT6, SYT2, HGSNAT, MESP2, KY, AGRN, CRPPA

Score below 0.1, mostly text-mined (11):
- SEMA6A (semaphorin 6A)
- COL5A1 (collagen type V alpha 1 chain)
- GPC5 (glypican 5)
- GUSB (glucuronidase beta)
- HLA-B (major histocompatibility complex, class I, B)
- MYH7 (myosin heavy chain 7)
- PAX1 (paired box 1)
- PLOD1 (procollagen-lysine,2-oxoglutarate 5-dioxygenase 1)
- GAN (gigaxonin)
- POSTN (periostin)
- RSS

Disease: Congenital kyphoscoliosis
UMLS: C0345392
